GO term: glycolipid translocation
Species: Mus musculus
Database: Gene Ontology annotations
Description: The translocation, or flipping, of glycolipid molecules from one monolayer of a membrane bilayer to the opposite monolayer.
Identifier: GO:0034203
Parent terms: is a lipid translocation; is a glycolipid transport
Aspect: biological process
Evidence codes: IBA biological aspect of ancestor; IEA electronic annotation; ISO sequence orthology; ISS sequence or structural similarity

Genes annotated directly (1):
- Rft1 (RFT1 homolog): involved in, ISS; IBA; IEA; ISO
